Gene set: congenital ichthyosiform erythroderma
Species: Homo sapiens
Database: Harmonizome dataset DISEASES Text-mining Gene-Disease Association Evidence Scores
Description: OMIM mapping confirmed by DO. [SN]. (Human Disease Ontology, DOID_1699)
Set type: disease
Association: gene-disease associations from automated text-mining of biomedical literature
Measurement: association by text-mining

Genes (80):
TGM1, ABCA12, ALOX12B, ALOXE3, NIPAL4, LORICRIN, CYP4F22, SPINK5, FLG, ABHD5, IVL, NSDHL, KRT10, KRT1, GJB4, PNPLA1, CYP4F8, TGM5, TGM3, STS, KRT9, ABCA3, ALOX15B, GRHL3, MSMO1,
ALDH3A2, KRT4, GJB3, EBP, CETN2, SLC27A4, ABCF2, GJB2, KRT2, LOX, PNPLA2, GNPTAB, ABCG1, NIPA1, DSG1, CDSN, CYP4F2, GNPAT, PGD, ABCA1, ABCA4, PPP5C, KRT13, ALDOA, PPP2CB,
PPP6C, RBP1, TGM2, PPP1CB, CYP26A1, PPP3CC, PPP3CB, PPP1CC, PPP3CA, PPEF1, CRABP2, CYP4V2, ABCG8, SERPINB2, KRT14, ABCG5, PPP1CA, KLK7, PPP4C, PPP2CA, TNC, F13A1, PLIN1, TCHH, SLPI,
GLS, ABCC1, ABCB4, IL1RN, BGN
